NIPSNAP1 (Homo sapiens): relations recorded in MSigDB transcription factor motif sets

NIPSNAP1 has its expression controlled by ESRRA; HNF4A; LEF1.